Organism: Homo sapiens
Source: Harmonizome dataset Pathway Commons Protein-Protein Interactions
Set type: interacting protein
Association: protein-protein associations from low-throughput or high-throughput protein-protein interaction data
Measurement: association by data aggregation

Genes (140):
- ABI1 (abl interactor 1)
- ABI2 (abl interactor 2)
- ACTB (actin beta)
- ACTG1 (actin gamma 1)
- ACTR2 (actin related protein 2)
- ACTR3 (actin related protein 3)
- ADAMTS2 (ADAM metallopeptidase with thrombospondin type 1 motif 2)
- AKT1 (AKT serine/threonine kinase 1)
- AKT2 (AKT serine/threonine kinase 2)
- AKT3 (AKT serine/threonine kinase 3)
- APP (amyloid beta precursor protein)
- ARPC1A (actin related protein 2/3 complex subunit 1A)
- ARPC2 (actin related protein 2/3 complex subunit 2)
- ARPC3 (actin related protein 2/3 complex subunit 3)
- ARPC4 (actin related protein 2/3 complex subunit 4)
- ARPC5 (actin related protein 2/3 complex subunit 5)
- BAIAP2 (BAR/IMD domain containing adaptor protein 2)
- BCR (BCR activator of RhoGEF and GTPase)
- BRK1 (BRICK1 subunit of SCAR/WAVE actin nucleating complex)
- BTK (Bruton tyrosine kinase)
- CD247 (CD247 molecule)
- CD28 (CD28 molecule)
- CD3G (CD3 gamma subunit of T-cell receptor complex)
- CD80 (CD80 molecule)
- CD86 (CD86 molecule)
- CDC42 (cell division cycle 42)
- CEP43 (centrosomal protein 43)
- CNTRL (centriolin)
- CPSF6 (cleavage and polyadenylation specific factor 6)
- CUX1 (cut like homeobox 1)
- CXCL2 (C-X-C motif chemokine ligand 2)
- CYFIP2 (cytoplasmic FMR1 interacting protein 2)
- CYP4A11 (cytochrome P450 family 4 subfamily A member 11)
- DCC (DCC netrin 1 receptor)
- FCGR1A (Fc gamma receptor Ia)
- FCGR2A (Fc gamma receptor IIa)
- FCGR3A (Fc gamma receptor IIIa)
- FGF1 (fibroblast growth factor 1)
- FGF10 (fibroblast growth factor 10)
- FGF16 (fibroblast growth factor 16)
- FGF17 (fibroblast growth factor 17)
- FGF18 (fibroblast growth factor 18)
- FGF19 (fibroblast growth factor 19)
- FGF2 (fibroblast growth factor 2)
- FGF20 (fibroblast growth factor 20)
- FGF22 (fibroblast growth factor 22)
- FGF23 (fibroblast growth factor 23)
- FGF3 (fibroblast growth factor 3)
- FGF4 (fibroblast growth factor 4)
- FGF5 (fibroblast growth factor 5)
- FGF6 (fibroblast growth factor 6)
- FGF7 (fibroblast growth factor 7)
- FGF8 (fibroblast growth factor 8)
- FGF9 (fibroblast growth factor 9)
- FGFR1 (fibroblast growth factor receptor 1)
- FGFR1OP2 (FGFR1 oncogene partner 2)
- FGFR2 (fibroblast growth factor receptor 2)
- FGFR3 (fibroblast growth factor receptor 3)
- FGFR4 (fibroblast growth factor receptor 4)
- FYN (FYN proto-oncogene, Src family tyrosine kinase)
- GAB1 (GRB2 associated binding protein 1)
- GAB2 (GRB2 associated binding protein 2)
- GRAP2 (GRB2 related adaptor protein 2)
- GRB2 (growth factor receptor bound protein 2)
- HRAS (HRas proto-oncogene, GTPase)
- IGHG1 (immunoglobulin heavy constant gamma 1 (G1m marker))
- IGHG2 (immunoglobulin heavy constant gamma 2 (G2m marker))
- IGHG3 (immunoglobulin heavy constant gamma 3 (G3m marker))
- IGHG4 (immunoglobulin heavy constant gamma 4 (G4m marker))
- IGKC (immunoglobulin kappa constant)
- IGKV1-5 (immunoglobulin kappa variable 1-5)
- IGKV4-1 (immunoglobulin kappa variable 4-1)
- IGLC1 (immunoglobulin lambda constant 1)
- IGLC2 (immunoglobulin lambda constant 2)
- IGLC3 (immunoglobulin lambda constant 3 (Kern-Oz+ marker))
- IGLC6 (immunoglobulin lambda constant 6)
- ITK (IL2 inducible T cell kinase)
- KL (klotho)
- KLB (klotho beta)
- LAT (linker for activation of T cells)
- LAT2 (linker for activation of T cells family member 2)
- LCK (LCK proto-oncogene, Src family tyrosine kinase)
- LCP2 (lymphocyte cytosolic protein 2)
- LRRFIP1 (LRR binding FLII interacting protein 1)
- MRAS (muscle RAS oncogene homolog)
- MYO10 (myosin X)
- MYO18A (myosin XVIIIA)
- NCK1 (NCK adaptor protein 1)
- NCKAP1 (NCK associated protein 1)
- NCKIPSD (NCK interacting protein with SH3 domain)
- NRAS (NRAS proto-oncogene, GTPase)
- NTN1 (netrin 1)
- NTN3 (netrin 3)
- NTN4 (netrin 4)
- NTNG1 (netrin G1)
- NTNG2 (netrin G2)
- PDGFA (platelet derived growth factor subunit A)
- PDGFB (platelet derived growth factor subunit B)
- PDGFRA (platelet derived growth factor receptor alpha)
- PDGFRB (platelet derived growth factor receptor beta)
- PDPK1 (3-phosphoinositide dependent protein kinase 1)
- PIK3CG (phosphatidylinositol-4,5-bisphosphate 3-kinase catalytic subunit gamma)
- PLCG1 (phospholipase C gamma 1)
- PLCG2 (phospholipase C gamma 2)
- PRKCA (protein kinase C alpha)
- PRKCB (protein kinase C beta)
- PRKCD (protein kinase C delta)
- PRKCE (protein kinase C epsilon)
- PRKCG (protein kinase C gamma)
- PRKCH (protein kinase C eta)
- PRKCI (protein kinase C iota)
- PRKCQ (protein kinase C theta)
- PRKCZ (protein kinase C zeta)
- PRKD1 (protein kinase D1)
- PRKD2 (protein kinase D2)
- PRKD3 (protein kinase D3)
- RAC1 (Rac family small GTPase 1)
- RHOA (ras homolog family member A)
- RRAS (RAS related)
- RRAS2 (RAS related 2)
- SDHB (succinate dehydrogenase complex iron sulfur subunit B)
- SHC1 (SHC adaptor protein 1)
- SOS1 (SOS Ras/Rac guanine nucleotide exchange factor 1)
- SYK (spleen associated tyrosine kinase)
- TEC (tec protein tyrosine kinase)
- TRIM24 (tripartite motif containing 24)
- TTR (transthyretin)
- TXK (TXK tyrosine kinase)
- UBC (ubiquitin C)
- VAV1 (vav guanine nucleotide exchange factor 1)
- VAV2 (vav guanine nucleotide exchange factor 2)
- VAV3 (vav guanine nucleotide exchange factor 3)
- WAS (WASP actin nucleation promoting factor)
- WASF1 (WASP family member 1)
- WASF2 (WASP family member 2)
- WASF3 (WASP family member 3)
- WASL (WASP like actin nucleation promoting factor)
- WIPF1 (WAS/WASL interacting protein family member 1)
- WIPF2 (WAS/WASL interacting protein family member 2)
- ZMYM2 (zinc finger MYM-type containing 2)

Set: PIK3R5
phosphoinositide-3-kinase, regulatory subunit 5. Phosphatidylinositol 3-kinases (PI3Ks) phosphorylate the inositol ring of phosphatidylinositol at the 3-prime position, and play important roles in cell growth, proliferation, differentiation, motility, survival and intracellular trafficking. The PI3Ks are divided into three classes: I, II and III, and only the class I PI3Ks are involved in oncogenesis. This gene encodes the 101 kD regulatory subunit of the class I PI3K gamma complex, which is a dimeric enzyme, consisting of a 110 kD catalytic subunit gamma and a regulatory subunit of either 55, 87 or 101 kD. This protein recruits the catalytic subunit from the cytosol to the plasma membrane through high-affinity interaction with G-beta-gamma proteins. Multiple alternatively spliced transcript variants encoding two distinct isoforms have been found. [provided by RefSeq, Oct 2011] (NCBI Entrez Gene Database, 23533)
Link: http://www.ncbi.nlm.nih.gov/gene/23533
